# corticotrophin-releasing factor receptor activity

Organism: Xenopus laevis
Source: Gene Ontology annotations
Aspect: molecular function
Evidence codes: ISS sequence or structural similarity

Combining with the corticotrophin-releasing factor family of ligands, including the urocortins, to initiate a change in cell activity.

Genes annotated directly (1):
- crhr1.2.S (corticotropin releasing hormone receptor 1, gene 2 S homeolog): enables, ISS

Identifier: GO:0015056
Parent terms: is a G protein-coupled receptor activity
